Organism: Homo sapiens
Source: DisGeNET, all sources
Class: Disease or Syndrome

Score below 0.1, mostly text-mined (12):
PTX3, TLR4, IL1A, IL15, IL17A, MBL2, CCL17, STAT3, IL23A, TLR9, NOD2, CLEC6A

Disease: Pulmonary Aspergillosis
UMLS: C2350529
